# transcription regulator complex

Organism: Aspergillus nidulans FGSC A4
Source: Gene Ontology annotations
Aspect: cellular component
Evidence codes: IBA biological aspect of ancestor; IEA electronic annotation

A protein complex that is capable of associating with DNA by direct binding, or via other DNA-binding proteins or complexes, and regulating transcription.

Genes annotated directly (1):
- tbpA: part of, IEA

Genes annotated directly: part of, IBA (10):
- ANIA_00825 (uncharacterized protein)
- cpcA (amino acid starvation-responsive transcription factor GCN4)
- napA
- ANIA_05806 (transcriptional coactivator p15/PC4 family protein)
- atfB (bZIP transcription factor atfB)
- ANIA_06264 (LIM domain-binding protein)
- ANIA_01997 (putative C2H2 finger domain protein)
- abaA (transcription factor AbaA)
- ANIA_01812 (protein jlbA)
- ANIA_05583 (protein aslA)

Further genes annotated to more specific terms (71):
- ANIA_00083 (TATA-binding protein-associated factor taf30)
- ANIA_00138 (TFIIH/NER complex subunit TFB4)
- ANIA_00154 (putative TFIID and and SAGA complex TAF10 subunit)
- ANIA_00292 (putative transcription initiation factor TFIID subunit)
- ANIA_00360 (SWIB/MDM2 domain protein)
- ANIA_00407 (uncharacterized protein)
- ANIA_00794 (chromatin modification protein)
- ANIA_00816 (transcription initiation factor IIA large subunit)
- ANIA_00989 (uncharacterized protein)
- ANIA_01353 (putative transcription initiation factor TFIID subunit 13)
- ANIA_01391 (uncharacterized protein)
- ANIA_01494 (transcription initiation factor TFIID subunit TAF2)
- ANIA_01538 (transcription factor IIF subunit TFG2)
- ANIA_01645 (uncharacterized protein)
- ANIA_01668 (TFIIH/NER complex subunit TFB3)
- ANIA_01842 (uncharacterized protein)
- ANIA_02211 (TFIIH complex kinase subunit CCL1)
- ANIA_02769 (putative transcription initiation factor TFIID subunit 12)
- ANIA_03116 (transcription factor TFIIIB subunit BRF1)
- ANIA_03154 (protein rgdA)
- ANIA_03693 (SIF2 family protein)
- ANIA_03907 (histone acetyltransferase)
- ANIA_04283 (TFIIH/NER complex subunit SSL1)
- ANIA_04900 (protein meaB)
- ANIA_04949 (transcription factor TFIIIC subunit TFC6)
- ANIA_05345 (uncharacterized protein)
- ANIA_05375 (uncharacterized protein)
- ANIA_05405 (putative APSES transcription factor Xbp1)
- ANIA_05498 (transcription factor TFIIE subunit TFA2)
- ANIA_05569 (TFIIH/NER complex subunit TFB1)
- ANIA_05921 (uncharacterized protein)
- ANIA_06166 (putative transcription factor TFIIE complex alpha subunit)
- ANIA_06217 (F-box/WD repeat-containing protein)
- ANIA_06575 (transcription factor TFIIIB subunit BDP1)
- ANIA_06706 (uncharacterized protein)
- ANIA_06715 (putative APSES transcription factor (MbpA))
- ANIA_07015 (TFIIH/NER complex subunit TFB2)
- ANIA_07342 (putative TFIIIC transcription initiation factor complex subunits Tfc3)
- ANIA_07553 (protein devR)
- ANIA_07559 (transcription initiation factor TFIID subunit 7 family protein)
- ANIA_07997 (transcription factor TFIIIC subunit TFC1)
- ANIA_08092 (uncharacterized protein)
- ANIA_08201 (TFIIH/NER complex ATPase/helicase subunit SSL2)
- ANIA_08232 (TATA-binding protein-associated factor TAF6)
- ANIA_08772 (protein zipB)
- ANIA_09091 (general transcription factor IIH subunit TFB6 family)
- ANIA_09436 (TFIIH/NER complex ATP-dependent 5'-3' DNA helicase subunit RAD3)
- ANIA_10089 (uncharacterized protein)
- ANIA_10317 (TBP-associated factor 8 family protein)
- ANIA_10501 (TFIIB-type zinc finger domain-containing protein)
- ANIA_11056 (transcription initiation factor TFIID subunit 11 family protein)
- flbB (protein flbB)
- hapB (transcription activator HAP2)
- hapE (CCAAT-binding factor complex subunit HapE)
- hapX (bZIP transcription factor HapX)
- hdaA (histone deacetylase HDA1)
- kapC
- kin28 (TFIIH complex serine/threonine-protein kinase subunit KIN28)
- med6 (mediator complex subunit MED6)
- med7 (mediator complex subunit MED7)
- med8 (RNA polymerase II mediator complex subunit MED8)
- nctA (negative cofactor 2 transcription regulator complex subunit BUR6)
- nctB (negative cofactor 2 transcription regulator complex subunit NCB2)
- nut1 (putative RNA polymerase II mediator complex subunit Nut1)
- rcoA (protein rcoA)
- rgr1
- rsmA (protein rsmA)
- soh1
- srb4
- srb5
- toa2

Identifier: GO:0005667
Parent terms: is a protein-containing complex
Child terms with annotated genes: RNA polymerase I transcription regulator complex (6); NuRD complex (2); transcription repressor complex (4); RNA polymerase II transcription regulator complex (52); RNA polymerase III transcription regulator complex (7)
